Gene set: DANTROLENE
Species: Homo sapiens
Database: Harmonizome dataset DGIdb Drug Targets 2026
Description: The hydrazone resulting from the formal condensation of 5-(4-nitrophenyl)furfural with 1-aminohydantoin. (Chemical Entities of Biological Interest Ontology, CHEBI_4317)
Link: https://dgidb.org/results?searchType=drug&searchTerms=DANTROLENE
Set type: drug
Association: protein-drug associations by data aggregation and curation
Measurement: association by data aggregation

Genes (8):
RYR1 RYR3 CYP2C9 CYP2C19 CYP1A2 CYP2D6 CYP3A4 MAPT
